CA1
Homo sapiens, Harmonizome dataset Pathway Commons Protein-Protein Interactions

carbonic anhydrase I. Carbonic anhydrases (CAs) are a large family of zinc metalloenzymes that catalyze the reversible hydration of carbon dioxide. They participate in a variety of biological processes, including respiration, calcification, acid-base balance, bone resorption, and the formation of aqueous humor, cerebrospinal fluid, saliva and gastric acid. They show extensive diversity in tissue distribution and in their subcellular localization. This CA1 gene is closely linked to the CA2 and CA3 genes on chromosome 8. It encodes a cytosolic protein that is found at the highest level in erythrocytes. Allelic variants of this gene have been described in some populations. Alternative splicing results in multiple transcript variants. [provided by RefSeq, May 2014] (NCBI Entrez Gene Database, 759)

Link: http://www.ncbi.nlm.nih.gov/gene/759
Set type: interacting protein
Association: protein-protein associations from low-throughput or high-throughput protein-protein interaction data
Measurement: association by data aggregation

Genes (2):
- HSD17B7 (hydroxysteroid 17-beta dehydrogenase 7)
- MAPK6 (mitogen-activated protein kinase 6)
